Organism: Bos taurus
Source: Gene Ontology annotations
Aspect: biological process
Evidence codes: IEA electronic annotation

Genes annotated directly (1):
- VPS54 (VPS54 subunit of GARP complex): involved in, IEA

Further genes annotated to more specific terms (88):
- PPP2CA (protein phosphatase 2 catalytic subunit alpha)
- GPR183 (G protein-coupled receptor 183)
- SLC15A4 (solute carrier family 15 member 4)
- UFL1 (UFM1 specific ligase 1)
- TUBA1A (tubulin, alpha 1a)
- HEATR3 (HEAT repeat containing 3)
- AMPD3 (adenosine monophosphate deaminase 3)
- TAL1 (TAL bHLH transcription factor 1, erythroid differentiation factor)
- PLEK2 (pleckstrin 2)
- MPIG6B (megakaryocyte and platelet inhibitory receptor G6b)
- DMTN (dematin actin binding protein)
- BAP1 (BRCA1 associated deubiquitinase 1)
- NEMP1 (nuclear envelope integral membrane protein 1)
- KIT (KIT proto-oncogene, receptor tyrosine kinase)
- CDK5RAP3 (CDK5 regulatory subunit associated protein 3)
- GPR15LG (G protein-coupled receptor 15 ligand)
- LOC507201 (phospholipase A2, group IIA (platelets, synovial fluid))
- SLC1A5 (solute carrier family 1 member 5)
- SMIM1 (small integral membrane protein 1)
- HBA (hemoglobin, alpha 2)
- NOD2 (nucleotide binding oligomerization domain containing 2)
- ATP5IF1 (ATP synthase inhibitory factor subunit 1)
- KCNQ1 (potassium voltage-gated channel subfamily Q member 1)
- LOC107131172 (hemoglobin fetal subunit beta-like)
- AHSP (alpha hemoglobin stabilizing protein)
- E1BAP8
- CARD9 (caspase recruitment domain family member 9)
- ZNHIT1 (zinc finger HIT-type containing 1)
- MED1 (mediator complex subunit 1)
- IL6 (interleukin 6)
- FADD (Fas associated via death domain)
- HCLS1 (hematopoietic cell-specific Lyn substrate 1)
- HBG (hemoglobin, gamma)
- G6PD (glucose-6-phosphate dehydrogenase)
- HBE4 (hemoglobin, beta, epsilon 4)
- TRAF3IP2 (TRAF3 interacting protein 2)
- NAPEPLD (N-acyl phosphatidylethanolamine phospholipase D)
- CEBPG (CCAAT enhancer binding protein gamma)
- BCL6 (BCL6 transcription repressor)
- SOD1 (superoxide dismutase 1)
- SLC25A38 (solute carrier family 25 member 38)
- DOCK10 (dedicator of cytokinesis 10)
- CDIN1 (CDAN1 interacting nuclease 1)
- UBAP2L (ubiquitin associated protein 2 like)
- MEF2C (myocyte enhancer factor 2C)
- PACS1 (phosphofurin acidic cluster sorting protein 1)
- ANXA1 (annexin A1)
- HMGB1 (high mobility group box 1)
- HMOX1 (heme oxygenase 1)
- EPO (erythropoietin)
- UBAP2 (ubiquitin associated protein 2)
- RCOR1 (REST corepressor 1)
- STAT5B (signal transducer and activator of transcription 5B)
- GATA1 (GATA binding protein 1)
- HBE1 (hemoglobin, epsilon 1)
- UBA5 (ubiquitin like modifier activating enzyme 5)
- NFKBIZ (NFKB inhibitor zeta)
- HBB (hemoglobin, beta)
- ZC3H8 (zinc finger CCCH-type containing 8)
- ABCB10 (ATP binding cassette subfamily B member 10)
- HSPA9 (heat shock protein family A (Hsp70) member 9)
- ZFPM1 (zinc finger protein, FOG family member 1)
- TMEM63B (transmembrane protein 63B)
- TNFAIP3 (TNF alpha induced protein 3)
- SIT1 (signaling threshold regulating transmembrane adaptor 1)
- RIPK3 (receptor interacting serine/threonine kinase 3)
- HBE2 (globin, beta, epsilon 2)
- NOTCH1 (notch receptor 1)
- FAS (Fas cell surface death receptor)
- SH2B3 (SH2B adaptor protein 3)
- A0AAF6YQ55
- CX3CR1 (C-X3-C motif chemokine receptor 1)
- F2R (coagulation factor II thrombin receptor)
- HBZ (hemoglobin subunit zeta)
- NCKAP1L (NCK associated protein 1 like)
- KMT2E (lysine methyltransferase 2E (inactive))
- MYB (MYB proto-oncogene, transcription factor)
- CASP3 (caspase 3)
- LPCAT3 (lysophosphatidylcholine acyltransferase 3)
- ST6GALNAC1 (ST6 N-acetylgalactosaminide alpha-2,6-sialyltransferase 1)
- LYAR (Ly1 antibody reactive)
- SLC25A5 (solute carrier family 25 member 5)
- JAK2 (Janus kinase 2)
- HBM (hemoglobin subunit mu)
- PPP2R1A (protein phosphatase 2 scaffold subunit Aalpha)
- XKR8 (XK related 8)
- FLVCR1 (FLVCR choline and heme transporter 1)
- STAT5A (signal transducer and activator of transcription 5A)

GO term: homeostasis of number of cells
Any biological process involved in the maintenance of the steady-state number of cells within a population of cells.
Identifier: GO:0048872
Synonyms: cell population homeostasis; homeostasis of cell number
Parent terms: is a multicellular organismal-level homeostasis
Child terms with annotated genes: leukocyte homeostasis (23); myeloid cell homeostasis (58); intestinal stem cell homeostasis (5); homeostasis of number of cells within a tissue (4); host-mediated modulation of intestinal microbiota composition (5); hematopoietic stem cell homeostasis (4)
